GO term: regulation of small GTPase mediated signal transduction
Species: Canis lupus familiaris
Database: Gene Ontology annotations
Description: Any process that modulates the frequency, rate or extent of small GTPase mediated signal transduction.
Identifier: GO:0051056
Synonyms: regulation of small GTPase-mediated signal transduction
Parent terms: is a regulation of intracellular signal transduction
Regulates: regulates small GTPase-mediated signal transduction
Child terms with annotated genes: regulation of ARF protein signal transduction (19); regulation of Rab protein signal transduction (6); regulation of Ral protein signal transduction (1); regulation of Rac protein signal transduction (18); regulation of Rho protein signal transduction (75); regulation of Ras protein signal transduction (29); positive regulation of small GTPase mediated signal transduction (50); negative regulation of small GTPase mediated signal transduction (36)
Aspect: biological process
Evidence codes: IBA biological aspect of ancestor; IEA electronic annotation

Genes annotated directly (3):
- ARHGAP28 (Rho GTPase activating protein 28): involved in, IBA; IEA
- ARHGAP19 (Rho GTPase activating protein 19): involved in, IBA; IEA
- ARHGAP18 (Rho GTPase activating protein 18): involved in, IBA; IEA

Genes annotated directly: involved in, IEA (23):
RAP1GAP CHN2 ARHGAP45 ARHGAP22 ARHGAP24 GMIP RALGAPA2 ARHGAP20 ARHGEF10L ARHGEF10 ARHGAP25 RALGAPB RALGAPA1 SIPA1L2 CHN1 SIPA1L3 ARHGAP29 SIPA1L1 ARHGAP35 RAP1GAP2 GARNL3 SIPA1 TSC2

Further genes annotated to more specific terms (148):
- A0A8I3NGQ0
- A0A8I3P9Q8
- A0A8I3PJH7
- ABCA1 (ATP binding cassette subfamily A member 1)
- ABL1 (ABL proto-oncogene 1, non-receptor tyrosine kinase)
- ABRA (actin binding Rho activating protein)
- AKAP13 (A-kinase anchoring protein 13)
- APOA1 (apolipoprotein A1)
- APOE (apolipoprotein E)
- ARFGAP1 (ADP ribosylation factor GTPase activating protein 1)
- ARFGEF1 (ADP ribosylation factor guanine nucleotide exchange factor 1)
- ARFGEF2 (ADP ribosylation factor guanine nucleotide exchange factor 2)
- ARFGEF3 (ARFGEF family member 3)
- ARHGAP17 (Rho GTPase activating protein 17)
- ARHGAP30 (Rho GTPase activating protein 30)
- ARHGAP44 (Rho GTPase activating protein 44)
- ARHGDIA (Rho GDP dissociation inhibitor alpha)
- ARHGDIB (Rho GDP dissociation inhibitor beta)
- ARHGEF15 (Rho guanine nucleotide exchange factor 15)
- ARHGEF16 (Rho guanine nucleotide exchange factor 16)
- ARHGEF2 (Rho/Rac guanine nucleotide exchange factor 2)
- ARHGEF28 (Rho guanine nucleotide exchange factor 28)
- ARHGEF3 (Rho guanine nucleotide exchange factor 3)
- ARHGEF5 (Rho guanine nucleotide exchange factor 5)
- BCR (BCR activator of RhoGEF and GTPase)
- CADM4 (cell adhesion molecule 4)
- CCDC125 (coiled-coil domain containing 125)
- CCR7 (C-C motif chemokine receptor 7)
- CD2AP (CD2 associated protein)
- CDC42SE2 (CDC42 small effector 2)
- CGNL1 (cingulin like 1)
- CRKL (CRK like proto-oncogene, adaptor protein)
- CYTH1 (cytohesin 1)
- CYTH2 (cytohesin 2)
- CYTH3 (cytohesin 3)
- CYTH4 (cytohesin 4)
- DAG1 (dystroglycan 1)
- DENND3 (DENN domain containing 3)
- DENND4A (DENN domain containing 4A)
- DENND4B (DENN domain containing 4B)
- DENND4C (DENN domain containing 4C)
- DLC1 (DLC1 Rho GTPase activating protein)
- DOCK10 (dedicator of cytokinesis 10)
- DOCK11 (dedicator of cytokinesis 11)
- DOCK7 (dedicator of cytokinesis 7)
- DOCK8 (dedicator of cytokinesis 8)
- DOCK9 (dedicator of cytokinesis 9)
- EPHB2 (EPH receptor B2)
- EPO (erythropoietin)
- EPS8 (EGFR pathway substrate 8, signaling adaptor)
- EPS8L1 (EPS8 signaling adaptor L1)
- EPS8L2 (EPS8 signaling adaptor L2)
- EPS8L3 (EPS8 signaling adaptor L3)
- F2R (coagulation factor II thrombin receptor)
- F2RL1 (F2R like trypsin receptor 1)
- F2RL2 (coagulation factor II thrombin receptor like 2)
- F2RL3 (F2R like thrombin or trypsin receptor 3)
- FBXO8 (F-box protein 8)
- FERMT2 (FERM domain containing kindlin 2)
- FGF10 (fibroblast growth factor 10)
- FLCN (folliculin)
- FOXM1 (forkhead box M1)
- GABARAP (GABA type A receptor-associated protein)
- GBF1 (golgi brefeldin A resistant guanine nucleotide exchange factor 1)
- GIT1 (GIT ArfGAP 1)
- GIT2 (GIT ArfGAP 2)
- GPR17 (G protein-coupled receptor 17)
- GPR174 (G protein-coupled receptor 174)
- GPR18 (G protein-coupled receptor 18)
- GPR20 (G protein-coupled receptor 20)
- GPR35 (G protein-coupled receptor 35)
- GPR4 (G protein-coupled receptor 4)
- GPR55 (G protein-coupled receptor 55)
- HEG1 (heart development protein with EGF like domains 1)
- IQSEC1 (IQ motif and Sec7 domain ArfGEF 1)
- IQSEC2 (IQ motif and Sec7 domain ArfGEF 2)
- IQSEC3 (IQ motif and Sec7 domain ArfGEF 3)
- ITGAV (integrin subunit alpha V)
- ITSN2 (intersectin 2)
- KANK1 (KN motif and ankyrin repeat domains 1)
- KANK2 (KN motif and ankyrin repeat domains 2)
- KANK3 (KN motif and ankyrin repeat domains 3)
- KBTBD6 (kelch repeat and BTB domain containing 6)
- KCTD10 (potassium channel tetramerization domain containing 10)
- KCTD13 (potassium channel tetramerization domain containing 13)
- LAMA1 (laminin subunit alpha 1)
- LOC119864445 (rho GTPase-activating protein 20-like)
- LOC119865171 (lysophosphatidic acid receptor 6)
- LOC119867035 (intersectin-1-like)
- LOC488436 (serine/threonine-protein kinase 19-like)
- LPAR4 (lysophosphatidic acid receptor 4)
- LPAR6 (lysophosphatidic acid receptor 6)
- LRP4 (LDL receptor related protein 4)
- LZTR1 (leucine zipper like post translational regulator 1)
- MADD (MAP kinase activating death domain)
- MCF2L (MCF.2 cell line derived transforming sequence like)
- MFN2 (mitofusin 2)
- MUSK (muscle associated receptor tyrosine kinase)
- MYO9B (myosin IXB)
- MYOC (myocilin)
- NET1 (neuroepithelial cell transforming 1)
- NGF (nerve growth factor)
- NOTCH1 (notch receptor 1)
- NOTCH2 (notch receptor 2)
- NTRK1 (neurotrophic receptor tyrosine kinase 1)
- NUP62 (nucleoporin 62)
- OGT (O-linked N-acetylglucosamine (GlcNAc) transferase)
- OPHN1 (oligophrenin 1)
- P2RY10 (P2Y receptor family member 10)
- P2RY8 (P2Y receptor family member 8)
- PIK3CB (phosphatidylinositol-4,5-bisphosphate 3-kinase catalytic subunit beta)
- PIK3CG (phosphatidylinositol-4,5-bisphosphate 3-kinase catalytic subunit gamma)
- PKP4 (plakophilin 4)
- PLXNB1 (plexin B1)
- PSD (pleckstrin and Sec7 domain containing)
- PSD2 (pleckstrin and Sec7 domain containing 2)
- PSD3 (pleckstrin and Sec7 domain containing 3)
- PSD4 (pleckstrin and Sec7 domain containing 4)
- RALGPS2 (Ral GEF with PH domain and SH3 binding motif 2)
- RASA2 (RAS p21 protein activator 2)
- RASA3 (RAS p21 protein activator 3)
- RASA4B (RAS p21 protein activator 4B)
- RASAL1 (RAS protein activator like 1)
- RASAL3 (RAS protein activator like 3)
- RASGRP1 (RAS guanyl releasing protein 1)
- RASIP1 (Ras interacting protein 1)
- RIT2 (Ras like without CAAX 2)
- RTN4R (reticulon 4 receptor)
- SCAI (suppressor of cancer cell invasion)
- SGSM3 (small G protein signaling modulator 3)
- SH3BP1 (SH3 domain binding protein 1)
- SHOC2 (SHOC2 leucine rich repeat scaffold protein)
- SPRY1 (sprouty RTK signaling antagonist 1)
- SPRY2 (sprouty RTK signaling antagonist 2)
- SPRY3 (sprouty RTK signaling antagonist 3)
- SPRY4 (sprouty RTK signaling antagonist 4)
- SRC (SRC proto-oncogene, non-receptor tyrosine kinase)
- STAMBP (STAM binding protein)
- STARD13 (StAR related lipid transfer domain containing 13)
- STARD8 (StAR related lipid transfer domain containing 8)
- SYDE1 (synapse defective Rho GTPase homolog 1)
- SYDE2 (synapse defective Rho GTPase homolog 2)
- SYNGAP1 (synaptic Ras GTPase activating protein 1)
- TAGAP (T cell activation RhoGTPase activating protein)
- TAX1BP3 (Tax1 binding protein 3)
- TGFB2 (transforming growth factor beta 2)
- TNFAIP1 (TNF alpha induced protein 1)
- WNT5A (Wnt family member 5A)
